PMC4060771-170289.f1.pdf-323-MAP2K6 MAP2K6
Homo sapiens, Enrichr library Rummagene kinases

Study: PMC4060771
Set type: gene sets mined from supplementary tables of open-access papers
Resource: https://rummagene.com/

Genes (50):
SPINK4, JCHAIN, CD24, NXPE4, CA2, AMIGO2, MUC13, AKR1C1, CLRN3, ACTG2, IL1R2, LY75-CD302, MMP3, MAB21L2, PMEPA1, AKR1C3, TOX3, VSIG2, LRIG1, POF1B, CA4, TPSG1, CLCA1, VWF, LY75,
HGD, AKR1C4, GPX2, SPARCL1, MS4A12, FCGBP, HNMT, LGR5, CA1, TMPRSS2, MYH11, ITGB6, TGFBI, RASSF6, AQP8, CEMIP, AKR1C2, SLC22A3, CEACAM21, CLCA4, VIP, FBLN1, ADAMDEC1, ZG16, HKDC1
